Panel: Renal Ciliopathies and Nephronophthisis
Species: Homo sapiens
Database: PanelApp Australia gene panels (green: diagnostic grade; amber: borderline; red: low evidence)
Parent terms: is a Renal and urinary tract disorders

Genes on the panel (101):
- IFT81 (intraflagellar transport 81): red, (biallelic; Short-rib thoracic dysplasia 19 with or without polydactyly; OMIM #617895) PMID:26275418
- BBS1 (Bardet-Biedl syndrome 1): green, (biallelic; Bardet-Biedl syndrome 1, MIM# 209900) PMID:20177705
- NPHP3 (nephrocystin 3): green, (biallelic; Nephronophthisis 3, MIM# 604387; Renal-hepatic-pancreatic dysplasia 1, MIM# 208540) PMID:19177160 PMID:34013113
- INPP5E (inositol polyphosphate-5-phosphatase E): green, (biallelic; Joubert syndrome 1, MIM# 213300; MONDO:0008944) PMID:19668216 PMID:32139166
- XPNPEP3 (X-prolyl aminopeptidase 3): green, (biallelic; Nephronophthisis-like nephropathy 1, OMIM #613159) PMID:20179356 PMID:32660933
- PDE6D (phosphodiesterase 6D): red, (biallelic; Joubert syndrome 22, OMIM #615665) PMID:24166846
- ATXN10 (ataxin 10): red, (biallelic; Nephronophthisis) PMID:21565611
- TMEM237 (transmembrane protein 237): green, (biallelic; Joubert syndrome 14, MIM# 614424) PMID:22152675
- IFT56 (intraflagellar transport 56): green, (biallelic; Biliary, renal, neurologic, and skeletal syndrome, MIM# 619534; Ciliopathy Syndrome with Biliary, Renal, Neurological, and Skeletal Manifestations) PMID:34177428 PMID:32617964
- TTC21B (tetratricopeptide repeat domain 21B): green, (biallelic; Nephronophthisis 12, MIM# 613820; Short-rib thoracic dysplasia 4 with or without polydactyly, MIM# 613819) PMID:29068549 PMID:25492405
- DYNC2I1 (dynein 2 intermediate chain 1): green, (biallelic; Short-rib thoracic dysplasia 8 with or without polydactyly, MIM# 615503) PMID:23910462 PMID:29271569
- BBS10 (Bardet-Biedl syndrome 10): green, (biallelic; Bardet-Biedl syndrome 10, MIM# 615987) PMID:16582908 PMID:19252258
- PSKH1 (protein serine kinase H1): green, (biallelic; Cholestasis, progressive familial intrahepatic, 13, MIM# 620962)
- LZTFL1 (leucine zipper transcription factor like 1): green, (biallelic; Bardet-Biedl syndrome 17 (MIM#615994)) PMID:22510444 PMID:23692385
- IFT57 (intraflagellar transport 57): red, (unknown; Orofaciodigital syndrome XVIII, MIM#617927)
- BBIP1 (BBSome interacting protein 1): green, (biallelic; Bardet-Biedl syndrome 18, MIM#615995) PMID:24026985 PMID:32055034
- PDIA6 (protein disulfide isomerase family A member 6): green, (biallelic; multiple congenital anomalies, MONDO:0019042, PDIA6-related) PMID:40974269 PMID:35856135
- SCLT1 (sodium channel and clathrin linker 1): green, (biallelic; Senior-Loken syndrome; Bardet-Biedl syndrome) PMID:28486600 PMID:30425282
- BBS5 (Bardet-Biedl syndrome 5): green, (biallelic; Bardet-Biedl syndrome 5, MIM#615983; MONDO:0014434) PMID:19252258 PMID:15137946
- PKHD1 (PKHD1 ciliary IPT domain containing fibrocystin/polyductin): green, (biallelic; Polycystic kidney disease 4, with or without hepatic disease, MIM#	263200)
- SLC41A1 (solute carrier family 41 member 1): red, (biallelic; Nephronophthisis-like nephropathy 2, MIM# 619468) PMID:23661805
- DLG5 (discs large MAGUK scaffold protein 5): green, (biallelic; Yuksel-Vogel-Bauer syndrome, MIM#620703) PMID:32631816
- ARL13B (ARF like GTPase 13B): green, (biallelic; Joubert syndrome 8, MIM# 612291) PMID:18674751 PMID:25138100
- CILK1 (ciliogenesis associated kinase 1): amber, (biallelic; Endocrine-cerebroosteodysplasia, MIM#	612651; Cranioectodermal dysplasia 6, MIM# 621337) PMID:19185282 PMID:27069622
- TCTN1 (tectonic family member 1): red, (biallelic; Joubert syndrome 13, MIM# 614173) PMID:21725307 PMID:26477546
- AHI1 (Abelson helper integration site 1): green, (biallelic; Joubert syndrome 3, MIM#608629) PMID:15467982
- MKKS (MKKS centrosomal shuttling protein): green, (biallelic; Bardet-Biedl syndrome 6 (MIM#605231); McKusick-Kaufman syndrome, MIM# 236700) PMID:10802661 PMID:10973251
- DYNC2H1 (dynein cytoplasmic 2 heavy chain 1): green, (biallelic; Short-rib thoracic dysplasia 3 with or without polydactyly, MIM# 613091; MONDO:0013127MONDO:0013127) PMID:31730820
- DYNC2I2 (dynein 2 intermediate chain 2): red, (biallelic; Short-rib thoracic dysplasia 11 with or without polydactyly, OMIM #615633)
- ANKS6 (ankyrin repeat and sterile alpha motif domain containing 6): green, (biallelic; Nephronophthisis 16, MIM# 615382; MONDO:0014158) PMID:23793029 PMID:31678577
- NPHP1 (nephrocystin 1): green, (biallelic; Nephronophthisis 1, juvenile, MIM# 256100) PMID:23559409
- OFD1 (OFD1 centriole and centriolar satellite protein): green, (x-linked; Orofaciodigital syndrome I, MIM# 311200; Joubert syndrome 10, MIM# 300804) PMID:19800048 PMID:22353940
- IFT140 (intraflagellar transport 140): green, (both monoallelic and biallelic; Short-rib thoracic dysplasia 9 with or without polydactyly, MIM# 266920; MONDO:0009964) PMID:22503633 PMID:23418020
- BBS9 (Bardet-Biedl syndrome 9): green, (biallelic; Bardet-Biedl syndrome 9, MIM#615986; MONDO:0014437) PMID:16380913 PMID:22353939
- FOXC1 (forkhead box C1): red, (unknown; Axenfeld-Rieger syndrome, type 3, MIM#602482)
- GLIS2 (GLIS family zinc finger 2): green, (biallelic; Nephronophthisis 7, OMIM#611498; MONDO:0012680) PMID:17618285 PMID:23559409
- TMEM17 (transmembrane protein 17): green, (biallelic; Meckel syndrome MONDO:0018921, TMEM17-related)
- CEP164 (centrosomal protein 164): green, (biallelic; Bardet-Biedl syndrome; Nephronophthisis 15, MIM# 614845) PMID:34132027 PMID:34013113
- IFT74 (intraflagellar transport 74): green, (biallelic; Bardet-Biedl syndrome 20 617119) PMID:27486776 PMID:32144365
- KIAA0753 (KIAA0753): red, (biallelic; Short-rib skeletal dysplasia; Orofaciodigital syndrome XV, MIM# 617127) PMID:29138412 PMID:26643951
- TMEM67 (transmembrane protein 67): green, (biallelic; Nephronophthisis 11, MIM# 613550; Joubert syndrome 6, MIM# 610688) PMID:16415887 PMID:17377820
- WDPCP (WD repeat containing planar cell polarity effector): green, (biallelic; Bardet-Biedl syndrome 15, MIM# 615992; OFD) PMID:20671153 PMID:25427950
- NEK1 (NIMA related kinase 1): green, (biallelic; Short-rib thoracic dysplasia 6 with or without polydactyly, MIM# 263520) PMID:21211617 PMID:22499340
- EVC2 (EvC ciliary complex subunit 2): red, (biallelic; Ellis van Creveld syndrome)
- MKS1 (MKS transition zone complex subunit 1): green, (biallelic; Bardet-Biedl syndrome 13, MIM# 615990; MONDO:0014441) PMID:18327255 PMID:24608809
- CCDC28B (coiled-coil domain containing 28B): red, (other; {Bardet-Biedl syndrome 1, modifier of}, MIM#209900)
- CEP290 (centrosomal protein 290): green, (biallelic; Senior-Loken syndrome 6, MIM# 610189) PMID:18327255 PMID:20690115
- KATNIP (katanin interacting protein): red, (biallelic; Joubert syndrome 26, MIM# 616784) PMID:26714646 PMID:27245168
- TMEM138 (transmembrane protein 138): green, (biallelic; Joubert syndrome 16, MIM# 614465; MONDO:0013764) PMID:22282472 PMID:28102635
- TMEM107 (transmembrane protein 107): amber, (biallelic; Meckel syndrome 13 (MIM#617562); Orofaciodigital syndrome XVI (MIM#617563)) PMID:26595381 PMID:26123494
- ZNF423 (zinc finger protein 423): amber, (biallelic; Joubert syndrome 19, OMIM# 614844) PMID:22863007
- ARL6 (ARF like GTPase 6): green, (biallelic; Bardet-Biedl syndrome 3, MIM# 600151) PMID:15258860 PMID:32361989
- EVC (EvC ciliary complex subunit 1): red, (biallelic; Ellis-van Creveld syndrome, MIM#225500)
- POC1B (POC1 centriolar protein B): red, (biallelic; Cone-rod dystrophy 20, MIM#615973)
- TTC8 (tetratricopeptide repeat domain 8): green, (biallelic; Bardet-Biedl syndrome 8, MIM# 615985) PMID:14520415 PMID:19797195
- B9D1 (B9 domain containing 1): green, (biallelic; Ciliopathy, MONDO:0005308, B9D1-related) PMID:24886560 PMID:21493627
- INVS (inversin): green, (biallelic; Nephronophthisis 2, infantile, (MIM#602088)) PMID:12872123 PMID:19177160
- IFT172 (intraflagellar transport 172): green, (biallelic; Bardet-Biedl syndrome 20, MIM# 619471; Short-rib thoracic dysplasia 10 with or without polydactyly, MIM# 615630) PMID:30761183 PMID:26763875
- DCDC2 (doublecortin domain containing 2): green, (biallelic; Nephronophthisis 19, MIM# 616217) PMID:25557784 PMID:31821705
- KIF7 (kinesin family member 7): red, (biallelic; Acrocallosal syndrome, MIM# 200990; Joubert syndrome 12, MIM# 200990)
- BBS7 (Bardet-Biedl syndrome 7): green, (biallelic; Bardet-Biedl syndrome 7, MIM# 615984; MONDO:0014435) PMID:12567324 PMID:21937992
- RPGRIP1L (RPGRIP1 like): green, (biallelic; Joubert syndrome 7, MIM# 611560; Meckel syndrome 5, MIM# 611561) PMID:17558409 PMID:17558407
- TMEM216 (transmembrane protein 216): green, (biallelic; Joubert syndrome 2, MIM# 608091; Meckel syndrome 2, MIM# 603194) PMID:20036350 PMID:20512146
- NPHP4 (nephrocystin 4): green, (biallelic; Nephronophthisis 4, MIM# 606966; Senior-Loken syndrome 4, MIM# 606996) PMID:12244321 PMID:12205563
- TMEM72 (transmembrane protein 72): amber, (biallelic; Nephronophthisis, MONDO:0019005, TMEM72-related) PMID:41308066
- KIAA0586 (KIAA0586): red, (biallelic; Short-rib thoracic dysplasia 14 with polydactyly, MIM# 616546; Joubert syndrome 23, MIM# 616490) PMID:26166481 PMID:26096313
- BBS2 (Bardet-Biedl syndrome 2): green, (biallelic; Bardet-Biedl syndrome 2, MIM# 615981) PMID:11567139 PMID:16823392
- TRIM32 (tripartite motif containing 32): red, (biallelic; Bardet-Biedl syndrome 11, MIM# 615988) PMID:16606853
- IFT43 (intraflagellar transport 43): green, (biallelic; Short-rib thoracic dysplasia 18 with polydactyly, MIM# 617866; Cranioectodermal dysplasia 3, MIM# 614099) PMID:28400947 PMID:21378380
- NEK8 (NIMA related kinase 8): green, (both monoallelic and biallelic; Renal-hepatic-pancreatic dysplasia 2, MIM# 615415; MONDO:0014174) PMID:33131162 PMID:23418306
- TCTN2 (tectonic family member 2): green, (biallelic; Joubert syndrome 24, MIM# 616654; MONDO:0014724) PMID:21462283 PMID:21565611
- MAPKBP1 (mitogen-activated protein kinase binding protein 1): green, (biallelic; Nephronophthisis 20, MIM# 617271; MONDO:0014997) PMID:28089251 PMID:33623699
- BBS12 (Bardet-Biedl syndrome 12): green, (biallelic; Bardet-Biedl syndrome 12, MIM# 615989) PMID:19797195 PMID:29633607
- ADAMTS9 (ADAM metallopeptidase with thrombospondin type 1 motif 9): amber, (biallelic; Nephropathy-related ciliopathy, MONDO:0022409, ADAMTS9-related)
- TXNDC15 (thioredoxin domain containing 15): green, (biallelic; Meckel syndrome 14, MIM# 619879) PMID:41518077 PMID:39679447
- IFT27 (intraflagellar transport 27): green, (biallelic; Bardet-Biedl syndrome 19, MIM#615996) PMID:24488770 PMID:30761183
- CPLANE1 (ciliogenesis and planar polarity effector complex subunit 1): red, (biallelic; Joubert syndrome 17, MIM#614615; Orofaciodigital syndrome VI, MIM# 277170)
- KIF14 (kinesin family member 14): red, (unknown)
- IFT54 (intraflagellar transport 54): green, (biallelic; Senior-Loken syndrome 9, MIM# 616629; MONDO:0014712) PMID:26487268 PMID:18364699
- IQCB1 (IQ motif containing B1): green, (biallelic; Senior-Loken syndrome 5, MIM# 609254; MONDO:0012225) PMID:15723066 PMID:21220633
- IFT122 (intraflagellar transport 122): green, (biallelic; Cranioectodermal dysplasia 1, MIM# 218330; MONDO:0021093) PMID:20493458 PMID:23826986
- DDX59 (DEAD-box helicase 59): amber, (biallelic; Orofaciodigital syndrome V (MIM#174300)) PMID:29127725 PMID:23972372
- CRB2 (crumbs cell polarity complex component 2): green, (biallelic; Ventriculomegaly with cystic kidney disease, MIM#	219730) PMID:25557780 PMID:33687977
- TULP3 (TUB like protein 3): green, (biallelic; Hepatorenocardiac degenerative fibrosis, MIM# 619902)
- CEP120 (centrosomal protein 120): amber, (biallelic; Short-rib thoracic dysplasia 13 with or without polydactyly, MIM# 616300)
- BBS4 (Bardet-Biedl syndrome 4): green, (biallelic; Bardet-Biedl syndrome 4, MIM#615982; MONDO:0014433) PMID:12016587 PMID:11381270
- CC2D2A (coiled-coil and C2 domain containing 2A): green, (biallelic; Meckel syndrome 6, MIM# 612284)
- CYS1 (cystin 1): green, (biallelic; Polycystic kidney disease MONDO:0020642, CYS1-related) PMID:41720266 PMID:34521872
- FAN1 (FANCD2 and FANCI associated nuclease 1): green, (biallelic; Interstitial nephritis, karyomegalic, MIM# 614817) PMID:16678356
- TMEM231 (transmembrane protein 231): green, (biallelic; Joubert syndrome 20, MIM# 614970; MONDO:0013994) PMID:23012439 PMID:23349226
- CSPP1 (centrosome and spindle pole associated protein 1): green, (biallelic; Joubert syndrome 21, MIM# 615636; MONDO:0014288) PMID:24360808 PMID:24360803
- B9D2 (B9 domain containing 2): amber, (biallelic; Meckel syndrome 10, MIM# 614175) PMID:21763481
- WDR35 (WD repeat domain 35): green, (biallelic; Short-rib thoracic dysplasia 7 with or without polydactyly, MIM#614091; MONDO:0013569) PMID:21473986
- WDR19 (WD repeat domain 19): green, (biallelic; Nephronophthisis 13, MIM# 614377; Senior-Loken syndrome 8, MIM# 616307) PMID:22019273 PMID:23559409
- C2CD3 (C2 domain containing 3 centriole elongation regulator): red, (biallelic; Orofaciodigital syndrome XIV, MIM# 615948)
- CEP104 (centrosomal protein 104): red, (biallelic; Joubert syndrome 25, MIM# 616781; MONDO:0014770)
- CEP83 (centrosomal protein 83): green, (biallelic; Nephronophthisis 18, MIM# 615862; MONDO:0014374) PMID:24882706 PMID:33938610
- SDCCAG8 (SHH signaling and ciliogenesis regulator SDCCAG8): green, (biallelic; Bardet-Biedl syndrome 16, MIM# 615993; MONDO:0014444) PMID:20835237 PMID:22626039
- TCTN3 (tectonic family member 3): green, (biallelic; Joubert syndrome 18, MIM# 614815; MONDO:0013896) PMID:22883145 PMID:32139166
- HYLS1 (HYLS1 centriolar and ciliogenesis associated): red, (biallelic; Hydrolethalus syndrome (MIM#236680); Joubert syndrome) PMID:15843405 PMID:18648327
- CEP41 (centrosomal protein 41): amber, (biallelic; Joubert syndrome 15, MIM# 614464) PMID:22246503
